Organism: Bos taurus
Source: Gene Ontology annotations
Aspect: biological process
Evidence codes: IBA biological aspect of ancestor

Genes annotated directly (1):
- SLC18A2 (solute carrier family 18 member A2): involved in, IBA

GO term: aminergic neurotransmitter loading into synaptic vesicle
The active transport of aminergic neurotransmitters into a synaptic vesicle. This import is fuelled by an electrochemical gradient across the vesicle membrane, established by the action proton pumps.
Identifier: GO:0015842
Parent terms: is a amine transport; is a neurotransmitter loading into synaptic vesicle
